GO term: metaphase chromosome alignment
Species: Sus scrofa
Database: Gene Ontology annotations
Description: A chromosome localization process whereby chromosomes are positioned in a specific order and orientation at the metaphase plate (spindle equator), during chromosome segregation. This alignment ensures that each daughter cell will receive the correct number of chromosomes during cell division.
Identifier: GO:0051310
Parent terms: is a chromosome localization; part of nuclear chromosome segregation
Child terms with annotated genes: mitotic metaphase chromosome alignment (48); attachment of spindle microtubules to kinetochore (28)
Aspect: biological process
Evidence codes: IBA biological aspect of ancestor; IEA electronic annotation

Genes annotated directly (4):
- CENPF (centromere protein F): involved in, IBA; IEA
- CENPQ (centromere protein Q): involved in, IBA; IEA
- INCENP (inner centromere protein): involved in, IBA
- SPICE1 (spindle and centriole associated protein 1): involved in, IBA; IEA

Genes annotated directly: involved in, IEA (11):
SKA1, MAP1S, SACK1D, KIF2B, CENPE, KIF2C, MEIOC, SKA3, GEM, TRAPPC12, KIF22

Further genes annotated to more specific terms (57):
- A0A287B5T7
- A0A287BKF7
- A0A4X1U928
- A0A8W4FKF4
- A0A8W4FM65
- ABRAXAS1 (abraxas 1, BRCA1 A complex subunit)
- ABRAXAS2 (abraxas 2, BRISC complex subunit)
- ANKRD53 (ankyrin repeat domain 53)
- AURKB (aurora kinase B)
- BECN1 (beclin 1)
- BUB3 (BUB3 mitotic checkpoint protein)
- CCDC66 (coiled-coil domain containing 66)
- CDC23 (cell division cycle 23)
- CDCA8 (cell division cycle associated 8)
- CDT1 (chromatin licensing and DNA replication factor 1)
- CENPA (centromere protein A)
- CENPC (centromere protein C)
- CEP192 (centrosomal protein 192)
- CEP57 (centrosomal protein 57)
- CEP57L1 (centrosomal protein 57 like 1)
- CHMP1A (charged multivesicular body protein 1A)
- CHMP2A (charged multivesicular body protein 2A)
- CHMP2B (charged multivesicular body protein 2B)
- CHMP4A (charged multivesicular body protein 4A)
- CHMP5 (charged multivesicular body protein 5)
- CHMP6 (charged multivesicular body protein 6)
- CUL3 (cullin 3)
- EML4 (EMAP like 4)
- F1SMH1
- F2Z5K9
- H3-3A (H3.3 histone A)
- KIF14 (kinesin family member 14)
- KIF18A (kinesin family member 18A)
- KIFC1 (kinesin family member C1)
- KNL1 (kinetochore scaffold 1)
- KPNB1 (karyopherin subunit beta 1)
- MAD1L1 (mitotic arrest deficient 1 like 1)
- MIS12 (MIS12 kinetochore complex component)
- NDC80 (NDC80 kinetochore complex component)
- NUDC (nuclear distribution C, dynein complex regulator)
- NUF2 (NUF2 component of NDC80 kinetochore complex)
- NUP62 (nucleoporin 62)
- PRODH2 (proline dehydrogenase 2)
- PSRC1 (proline and serine rich coiled-coil 1)
- RAB11A (RAB11A, member RAS oncogene family)
- RB1 (RB transcriptional corepressor 1)
- RRS1 (ribosome biogenesis regulator 1 homolog)
- SGO1 (shugoshin 1)
- SKA2 (spindle and kinetochore associated complex subunit 2)
- SPC24 (SPC24 component of NDC80 kinetochore complex)
- SPC25 (SPC25 component of NDC80 kinetochore complex)
- SPDL1 (spindle apparatus coiled-coil protein 1)
- TEX14 (testis expressed 14, intercellular bridge forming factor)
- VPS4A (vacuolar protein sorting 4 homolog A)
- VPS4B (vacuolar protein sorting 4 homolog B)
- ZNF207 (zinc finger protein 207)
- ZW10 (zw10 kinetochore protein)
